Organism: Xenopus tropicalis
Source: Alliance of Genome Resources disease annotations
Evidence codes: IEA electronic annotation

Associated genes (1):
- tgfb2 (transforming growth factor beta 2): implicated via orthology, IEA based on TGFB2 (Hsa)

Disease: Loeys-Dietz syndrome 4
A Loeys-Dietz syndrome that has material basis in heterozygous mutation in the TGFB2 gene on chromosome 1q41.
Identifier: DOID:0070233
Synonyms: Aneurysm, aortic and cerebral, with arterial tortuosity and skeletal manifestations; LDS4
Parent terms: is a Loeys-Dietz syndrome
